# normal vacuolar alanine level

Organism: Schizosaccharomyces pombe
Source: PomBase single-locus phenotype annotations

A cell phenotype observed in the vegetative growth phase of the life cycle in which the amount of L-alanine measured in the vacuole is normal (i.e. indistinguishable from wild type).

Genes whose perturbation gives this phenotype (2):
- atg22 (vacuolar amino acid transmembrane transporter Atg22): atg22delta (deletion, Substance quantification) PMID:21307582
- vma1 (V-type ATPase V1 domain-containing subunit A): vma1delta (deletion, Substance quantification) PMID:19734666

Identifier: FYPO:0001627
Synonyms: normal level of alanine in vacuole; normal vacuolar alanine level during vegetative growth; normal vacuolar L-alanine level
Parent terms: is a normal level of substance in vacuole; is a normal cellular alanine level
